Set: thromboembolism
Species: Homo sapiens
Database: Harmonizome dataset GeneRIF Biological Term Annotations
Description: The formation of a blood clot inside a blood vessel that subsequently travels through the blood stream from the site where it formed to another location in the body, generally leading to vascular occlusion at the distant site. (Human Phenotype Ontology, HP_0001907)
Set type: biological term
Association: gene-biological term associations from literature-supported statements describing functions of genes
Measurement: association by literature curation

Genes (67):
- STAT4 (signal transducer and activator of transcription 4)
- F9 (coagulation factor IX)
- F2 (coagulation factor II, thrombin)
- TNFSF4 (TNF superfamily member 4)
- ENTPD1 (ectonucleoside triphosphate diphosphohydrolase 1)
- HABP2 (hyaluronan binding protein 2)
- ADAMDEC1 (ADAM like decysin 1)
- SERPINC1 (serpin family C member 1)
- LPL (lipoprotein lipase)
- SERPINE1 (serpin family E member 1)
- ESR1 (estrogen receptor 1)
- F8 (coagulation factor VIII)
- CRP (C-reactive protein)
- MTR (5-methyltetrahydrofolate-homocysteine methyltransferase)
- VKORC1 (vitamin K epoxide reductase complex subunit 1)
- PLAT (plasminogen activator, tissue type)
- PROZ (protein Z, vitamin K dependent plasma glycoprotein)
- IL6 (interleukin 6)
- FGA (fibrinogen alpha chain)
- CPB2 (carboxypeptidase B2)
- CYP1A1 (cytochrome P450 family 1 subfamily A member 1)
- NFKB1 (nuclear factor kappa B subunit 1)
- SELE (selectin E)
- NOS3 (nitric oxide synthase 3)
- THBD (thrombomodulin)
- F12 (coagulation factor XII)
- FGB (fibrinogen beta chain)
- A2M (alpha-2-macroglobulin)
- TFPI (tissue factor pathway inhibitor)
- PLA2G7 (phospholipase A2 group VII)
- LPA (lipoprotein(a))
- ESR2 (estrogen receptor 2)
- FCGR2A (Fc gamma receptor IIa)
- TNC (tenascin C)
- SELP (selectin P)
- ANXA5 (annexin A5)
- PGR (progesterone receptor)
- MTHFR (methylenetetrahydrofolate reductase)
- HMOX1 (heme oxygenase 1)
- TNF (tumor necrosis factor)
- CD36 (CD36 molecule (CD36 blood group))
- MET (MET proto-oncogene, receptor tyrosine kinase)
- SAA1 (serum amyloid A1)
- F13A1 (coagulation factor XIII A chain)
- PROS1 (protein S)
- ACE (angiotensin I converting enzyme)
- JAK2 (Janus kinase 2)
- FGG (fibrinogen gamma chain)
- HSPA5 (heat shock protein family A (Hsp70) member 5)
- APOH (apolipoprotein H)
- F5 (coagulation factor V)
- HGF (hepatocyte growth factor)
- ADGRB3 (adhesion G protein-coupled receptor B3)
- F10 (coagulation factor X)
- ABO (ABO, alpha 1-3-N-acetylgalactosaminyltransferase and alpha 1-3-galactosyltransferase)
- F7 (coagulation factor VII)
- PROCR (protein C receptor)
- GSTA4 (glutathione S-transferase alpha 4)
- ADRB2 (adrenoceptor beta 2)
- NFE2L2 (NFE2 like bZIP transcription factor 2)
- TNFRSF11B (TNF receptor superfamily member 11b)
- F2R (coagulation factor II thrombin receptor)
- F11 (coagulation factor XI)
- FN1 (fibronectin 1)
- F3 (coagulation factor III, tissue factor)
- LRP1 (LDL receptor related protein 1)
- PROC (protein C, inactivator of coagulation factors Va and VIIIa)
